HIST2H2AA3
Homo sapiens, miEAA, NPInter precursor

microRNAs (2):
- hsa-mir-320a
- hsa-mir-26a-1
